Organism: Homo sapiens
Source: CellMarker 2.0
Tissue: Bladder
Condition: Bladder Cancer

Marker genes (2):
- CD19 (CD19 molecule): experiment (PMID 35338085)
- CD79A (CD79a molecule): experiment (PMID 33033240)

Cell type: B cell, Bladder, Bladder Cancer
Cell Ontology: CL:0000236
Papers: Single-cell RNA sequencing highlights the role of inflammatory cancer-associated fibroblasts in bladder urothelial carcinoma. Nature communications 2020 (PMID 33033240) | Immunosuppressive tumor-associated macrophages expressing interlukin-10 conferred poor prognosis and therapeutic vulnerability in patients with muscle-invasive bladder cancer. Journal for immunotherapy of cancer 2022 (PMID 35338085)
